Organism: Drosophila melanogaster
Source: Gene Ontology annotations
Aspect: cellular component
Evidence codes: IDA direct assay

Genes annotated directly (2):
- IKKepsilon (I-kappaB kinase epsilon): located in, IDA PMID:21316589
- kon (kon-tiki): located in, IDA PMID:17488626

GO term: cell tip
The region at the end of the longest axis of a cylindrical or elongated cell.
Identifier: GO:0051286
Synonyms: cell end
Parent terms: is a cell pole
